# Vmp1

Organism: Mus musculus
Source: miEAA, miRTarBase mature

microRNAs (9):
- mmu-miR-132-3p
- mmu-miR-212-3p
- mmu-miR-3569-3p
- mmu-miR-421-3p
- mmu-miR-452-3p
- mmu-miR-499-3p
- mmu-miR-505-3p
- mmu-miR-683
- mmu-miR-717
